bone mineralization (GO:0030282)
Homo sapiens, miEAA, GO Annotations indirect mature

microRNAs (214):
hsa-let-7b-5p, hsa-let-7c-3p, hsa-let-7c-5p, hsa-miR-1-3p, hsa-miR-100-5p, hsa-miR-106a-5p, hsa-miR-106b-3p, hsa-miR-106b-5p, hsa-miR-1178-5p, hsa-miR-1226-3p, hsa-miR-124-3p, hsa-miR-125b-1-3p, hsa-miR-125b-5p, hsa-miR-1262, hsa-miR-1277-5p, hsa-miR-1283, hsa-miR-1292-5p, hsa-miR-1293, hsa-miR-132-3p, hsa-miR-135b-5p, hsa-miR-136-5p, hsa-miR-139-3p, hsa-miR-140-3p, hsa-miR-146a-5p, hsa-miR-152-3p,
hsa-miR-16-5p, hsa-miR-17-5p, hsa-miR-1827, hsa-miR-186-5p, hsa-miR-18a-3p, hsa-miR-190a-3p, hsa-miR-192-5p, hsa-miR-195-5p, hsa-miR-196a-5p, hsa-miR-196b-5p, hsa-miR-197-3p, hsa-miR-19b-1-5p, hsa-miR-203a-3p, hsa-miR-204-5p, hsa-miR-20a-5p, hsa-miR-20b-5p, hsa-miR-214-3p, hsa-miR-215-5p, hsa-miR-218-5p, hsa-miR-219b-3p, hsa-miR-221-5p, hsa-miR-24-3p, hsa-miR-2682-5p, hsa-miR-26b-5p, hsa-miR-302f,
hsa-miR-3064-3p, hsa-miR-31-5p, hsa-miR-3120-5p, hsa-miR-3153, hsa-miR-3156-5p, hsa-miR-3177-5p, hsa-miR-3190-3p, hsa-miR-3202, hsa-miR-330-5p, hsa-miR-335-5p, hsa-miR-340-5p, hsa-miR-342-3p, hsa-miR-342-5p, hsa-miR-34b-5p, hsa-miR-3609, hsa-miR-363-5p, hsa-miR-3664-5p, hsa-miR-3670, hsa-miR-3672, hsa-miR-3679-3p, hsa-miR-374b-5p, hsa-miR-3924, hsa-miR-3938, hsa-miR-3974, hsa-miR-425-5p,
hsa-miR-4252, hsa-miR-4263, hsa-miR-4290, hsa-miR-4297, hsa-miR-4311, hsa-miR-433-5p, hsa-miR-4330, hsa-miR-4432, hsa-miR-4433a-3p, hsa-miR-4457, hsa-miR-4463, hsa-miR-4471, hsa-miR-4475, hsa-miR-4483, hsa-miR-4493, hsa-miR-449b-3p, hsa-miR-449c-5p, hsa-miR-450a-1-3p, hsa-miR-451b, hsa-miR-4522, hsa-miR-4533, hsa-miR-454-5p, hsa-miR-4640-5p, hsa-miR-4651, hsa-miR-4664-5p,
hsa-miR-4668-5p, hsa-miR-4670-3p, hsa-miR-4683, hsa-miR-4696, hsa-miR-4701-3p, hsa-miR-4715-3p, hsa-miR-4722-5p, hsa-miR-4726-5p, hsa-miR-4731-3p, hsa-miR-4738-3p, hsa-miR-4747-5p, hsa-miR-4761-5p, hsa-miR-4764-5p, hsa-miR-4768-3p, hsa-miR-4786-3p, hsa-miR-4786-5p, hsa-miR-4793-3p, hsa-miR-4793-5p, hsa-miR-4794, hsa-miR-4797-5p, hsa-miR-4799-5p, hsa-miR-4801, hsa-miR-5011-5p, hsa-miR-505-3p, hsa-miR-508-5p,
hsa-miR-511-3p, hsa-miR-5193, hsa-miR-5196-5p, hsa-miR-519d-3p, hsa-miR-526b-3p, hsa-miR-526b-5p, hsa-miR-542-3p, hsa-miR-548aa, hsa-miR-548ah-5p, hsa-miR-548ap-3p, hsa-miR-548au-3p, hsa-miR-548t-3p, hsa-miR-556-5p, hsa-miR-5581-5p, hsa-miR-5584-5p, hsa-miR-5586-3p, hsa-miR-5681a, hsa-miR-576-5p, hsa-miR-578, hsa-miR-590-3p, hsa-miR-608, hsa-miR-624-3p, hsa-miR-6501-3p, hsa-miR-6502-3p, hsa-miR-6508-3p,
hsa-miR-6510-3p, hsa-miR-6511a-3p, hsa-miR-6511b-3p, hsa-miR-6512-3p, hsa-miR-661, hsa-miR-664a-5p, hsa-miR-665, hsa-miR-6716-3p, hsa-miR-6720-5p, hsa-miR-6732-5p, hsa-miR-6733-5p, hsa-miR-6734-3p, hsa-miR-6736-5p, hsa-miR-6737-5p, hsa-miR-6739-5p, hsa-miR-6742-3p, hsa-miR-6745, hsa-miR-6747-5p, hsa-miR-6756-5p, hsa-miR-6758-5p, hsa-miR-6765-3p, hsa-miR-6766-5p, hsa-miR-6776-5p, hsa-miR-6795-3p, hsa-miR-6796-3p,
hsa-miR-6798-5p, hsa-miR-6807-5p, hsa-miR-6808-5p, hsa-miR-6812-5p, hsa-miR-6815-5p, hsa-miR-6819-5p, hsa-miR-6821-5p, hsa-miR-6826-3p, hsa-miR-6840-3p, hsa-miR-6840-5p, hsa-miR-6849-3p, hsa-miR-6853-5p, hsa-miR-6856-5p, hsa-miR-6864-3p, hsa-miR-6865-5p, hsa-miR-6882-3p, hsa-miR-6887-3p, hsa-miR-6888-3p, hsa-miR-6888-5p, hsa-miR-6893-5p, hsa-miR-6894-3p, hsa-miR-7155-5p, hsa-miR-7161-3p, hsa-miR-759, hsa-miR-762,
hsa-miR-766-3p, hsa-miR-7703, hsa-miR-7845-5p, hsa-miR-7851-3p, hsa-miR-8059, hsa-miR-8064, hsa-miR-8073, hsa-miR-8485, hsa-miR-873-3p, hsa-miR-93-5p, hsa-miR-939-3p, hsa-miR-940, hsa-miR-98-5p, hsa-miR-99a-5p
